Juvenile angiofibroma
Homo sapiens, DisGeNET, all sources

UMLS: C4721413
Class: Neoplastic Process

Score below 0.1, mostly text-mined (44):
NCOA2 MTOR CTNNB1 MEN1 TSC1 TSC2 AHRR TP53 ABL1 ACAN AHR COL1A1 COL1A2 COL3A1 VCAN CCN2 DCN EGF ERBB2 EREG FOLH1 GSTM1 HRAS IGF2 LHCGR
MDM2 MLH1 FOXO4 MMP9 MYC RPS6 S100A7 CCL2 STAT6 AURKA TIMP1 TIMP2 AXIN2 P4HA2 MED12 TSHZ1 CIC TBCK CTCFL
